Structure: branchial mesenchyme
Species: Danio rerio
Database: Alliance of Genome Resources curated wild-type expression
Identifier: ZFA:0001650
Synonyms: gill mesenchyme
Parent terms: is a head mesenchyme
Aspect: zebrafish anatomy

Genes expressed here (4):
- sox2 (SRY-box transcription factor 2): (Pharyngula:Prim-25, RNA in situ) PMID:38850245
- sall3b (spalt-like transcription factor 3b): (Pharyngula:Prim-25, RNA in situ) PMID:38850245
- aurkb (aurora kinase B): (Pharyngula:Prim-25, RNA in situ) PMID:38850245
- onecut1 (one cut homeobox 1): (Pharyngula:Prim-25, RNA in situ) PMID:38850245
